Hepatitis E
Homo sapiens, Enrichr library DisGeNET

Set type: genes associated with a disease
Resource: https://www.disgenet.org

Genes (35):
- AHI1 (Abelson helper integration site 1)
- ALB (albumin)
- AMBP (alpha-1-microglobulin/bikunin precursor)
- APOE (apolipoprotein E)
- ASZ1 (ankyrin repeat, SAM and basic leucine zipper domain containing 1)
- BRD2 (bromodomain containing 2)
- CHN1 (chimerin 1)
- CPVL (carboxypeptidase vitellogenic like)
- EGFR (epidermal growth factor receptor)
- F10 (coagulation factor X)
- FARP2 (FERM, ARH/RhoGEF and pleckstrin domain protein 2)
- GPT (glutamic--pyruvic transaminase)
- GSTK1 (glutathione S-transferase kappa 1)
- HPGDS (hematopoietic prostaglandin D synthase)
- IFNG (interferon gamma)
- IL10 (interleukin 10)
- IRF3 (interferon regulatory factor 3)
- ISG15 (ISG15 ubiquitin like modifier)
- ITGAL (integrin subunit alpha L)
- MIR122 (microRNA 122)
- NCKIPSD (NCK interacting protein with SH3 domain)
- NR4A3 (nuclear receptor subfamily 4 group A member 3)
- P4HB (prolyl 4-hydroxylase subunit beta)
- PGR (progesterone receptor)
- PLAAT4 (phospholipase A and acyltransferase 4)
- PSAP (prosaposin)
- RIGI (RNA sensor RIG-I)
- ROBO3 (roundabout guidance receptor 3)
- SIRPA (signal regulatory protein alpha)
- SLCO6A1 (solute carrier organic anion transporter family member 6A1)
- STAT3 (signal transducer and activator of transcription 3)
- TLR3 (toll like receptor 3)
- TNF (tumor necrosis factor)
- TSG101 (tumor susceptibility 101)
- VHLL (VHL like)
